Organism: Homo sapiens
Source: Harmonizome dataset ENCODE Histone Modification Site Profiles
Set type: histone modification site profile
Association: gene-histone modification site profile associations by modification of histone near gene in cell line
Measurement: histone DNA-binding by ChIP-seq

Genes (803):
ZNF264 VIM MIR520F MIR3689C NKX2-6 OR56A5 LINC00588 MIR561 SNORD114-24 ST13 CBR1 FTL PSG1 MIR4289 RIMS4 MIR4440 CSF2RA YPEL3 ZMYM6 PI4K2B MAGEE2 SPAG6 LOC285593 ZNF663P DTWD1
SNORD2 KRTAP8-1 LINC00161 PAX3 IL1R1 PRLH NT5C1B PCDHB19P DDIT3 RPL23 FZD2 LINC00511 STK38L NLRP10 DCAF8L1 SERPINE1 OR6Y1 PRAC2 CCN1 CD5 KRT38 SNORD49B ARHGAP39 RANBP17 OLIG3
PCDHA11 OR2M1P LOC645166 SLC13A5 LOC441601 KRT39 DPH5 UBC ZNF75A DIO3 PSME3IP1 MLC1 KBTBD7 VPS37B MIR663A TOLLIP FSIP2 VPS39 LOC392364 MRGPRG SNORD37 TOR4A ACTBL2 SNORA78 LOC648987
MAN2A1 PCDHA3 MROH7 OGT ZPBP2 KRTAP6-2 NUP210P1 VN1R5 FPR3 MIR9-2 EXT1 ZNF735 MIR767 THSD7B MIR376B TRIM44 LOC401320 GRK1 SNORA64 SLC15A1 KCNC3 TRIML2 TEX22 ITPRID1 KBTBD6
KIR2DL1 HYI KIR2DS4 LRRC3 SNX18 THBS1 TTYH1 CCDC82 HAND2-AS1 LOC389705 SNHG29 ZNF626 CCDC185 SHE TPST2 PCP4L1 ABCA3 CDK10 CCN4 ZNF331 SRSF2 OR10H3 RIN3 MRGPRG-AS1 GPR37
MIR4514 NLRP5 ISG15 KCNA7 CLDN11 CCDC140 ADAMTS20 ZNF649 HSPA5 SNORA21 LINC00317 JRKL NKAPL CACNG4 KRTAP6-3 LAMTOR1 RBM33 RPF1 MIR520A CALN1 OR3A3 MESTIT1 MIR3689F LRIF1 KRTAP4-6
MORC2 MIR4520-2 MIR4454 APEH KRTAP19-8 AGBL1 SNORD114-23 FCAR TOX2 PSMD5 WDR74 FLJ25758 NR1I3 AURKC KRTAP23-1 SHANK3 MIR498 SPATA31D5P ZNF773 USP9Y EGFR MDM2 SEC62 NPSR1 TRAPPC12
SNX29P2 SNORA11B FAAH SAR1A PCDHA12 PCDHGB6 PABPN1 FBLL1 ZNF20 PSMB7 KDM3B TNRC6B TRANK1 MIR4290 MIRLET7C MIR493 SNORD114-21 RHOB SOCS1 LHX6 SNORD83A OR1E2 KRTAP19-1 LINC00410 SNORA70
TSSK6 SUMO3 C1orf74 NAPEPLD SLC10A4 ADM CD300LB B3GALT6 KLF2 MIR654 ZIK1 SNORD49A NMUR2 TUBG2 PRAC1 ZNF876P KRTAP7-1 LOC286177 ZNF776 MIR199A1 CYP4F24P FMC1 POTEC SNRPN SOX30
MEI1 CCDC25 CYTH4 PLK5 MIR1306 DERL3 PPIG PCDHGA9 RNF130 MAGEB18 P4HA3 GSDMD MGA MIR3689B PCDHA7 GIMAP6 HDC METTL8 SMC5 CD7 DMRT2 OR2M4 AMN MIR3618 DNAAF5
SNX19 RPS14 FGF7 FAM153CP C1RL-AS1 LOC100287036 OR2T33 LEP KRABD3 TGFB1I1 CPA4 LOC286114 OLIG1 ZFR EML4 UBFD1 LOC100506384 EIPR1 KRTAP21-1 MACROD2 OR2AT4 MIR4472-1 AKR1E2 CCIN ROBO1
MIR636 KRTAP16-1 CEMIP RFK C1orf52 ZNF280B PCDHB1 PDHA2 OTUD6A ZNF671 MAB21L2 PDHX NCF4 MIR4743 GP1BB LOC100134868 KRTAP20-3 PIK3R5 OR51F1 TMED1 PIGG ACO1 ACTL8 FZD7 SUV39H1
MIR504 S100A10 TIGD7 MIR23C LINC00307 H2AJ MIR1324 LOC100130950 LOC284379 RPL10 FTH1 PLA2G4F PCDHAC1 RPA2 CPXM1 KRTAP4-12 NDUFA13 SLFN12L SNORD65 CTBP1 CERS6 ZNF880 ELFN1 KRTAP19-3 TARM1
MIR1276 LOC284661 KRTAP10-10 N4BP2L2 UBE4A MIR3194 SNHG14 SOCS3 NT5C1B-RDH14 CCDC166 OR10A7 RBMXL3 MCC PCYT1A DUSP1 SPSB1 GSS KRT32 SIGLEC5 GSC2 OR5J2 CRLF2 DORIP1 OR7G1 ZCCHC7
MIR99A PGK2 MIR3974 OR4N2 GDPD4 POLE2 ARPC4 C2CD2 OR52R1 TBX2 PSCA ASGR2 ZNF594 EIF5A2 LCN8 CCDC80 PRR23C CTSL PICALM MIR3128 MIR4300 RAB37 SRRM2 OR4K14 MIR374A
LINC00207 LINC00304 MIR3689D1 PITX1 CD44 SAMM50 ZNF512 SLC45A2 KYAT3 ZNF534 ABCA17P SLC1A6 KRTAP22-2 MFSD11 NPAP1 MIR382 XCR1 NEFH VAC14 MAGEB10 SMIM15 SNORD36C ZIC2 GIMAP4 SNRPB2
NBPF1 GLS2 ENO1 RPS2 KISS1 LAYN PTENP1 SFI1 NCOR1P1 FOXO3B BIRC8 ERVV-2 VILL CITED2 EIF1 COCH SNORD50B CENPI LINC00051 ZNF567 DEFB110 MIR1323 MRPS14 GSX1 SPESP1
LMTK3 KRTAP2-2 CCNQP1 ERVV-1 MIR105-1 OR4M1 TUBA1C SLC39A10 REEP3 ZNF439 MIR516B1 ADCY9 MCL1 AFG3L1P MAP7D2 HAND2 H3C6 FCN1 ROCK1P1 MIR570 SNORD116-8 SPARC MIR196A1 LOC100506321 MIR4520-1
OR1D2 PRR5 SDF4 KRTAP6-1 LRRC27 MED15 MIR376A2 LOC646626 NKX2-3 KLF14 BTNL8 LINC00470 OR7G3 ZNF582 KRTAP20-1 MROH7-TTC4 MIR3185 MIR379 KRTAP22-1 SH3BP4 CTBP1-DT PRKAR1B PACSIN2 DELEC1 DHX40
ACTRT2 NRBF2 DPPA2 PTOV1 CDIN1 NOX5 MS4A1 OR8U8 ZNF7 EIF4A2 MYH7B SNORD50A PDPK1 CTXN2 OR2C3 BCR H2BW2 ANO8 ID2B MIR3177 GHSR OR4C3 OPN1SW KRT33A RBM44
MIR655 KCNA3 LINC00327 OR4F15 OR1Q1 N4BP3 OR4D5 SNAP29 KDM3A PCDHA5 MIR520E H1-1 TMEM255B LOC641746 NEAT1 TCL1B ZNF506 KCNG3 ZNF454 MEG8 NUS1 IL3RA KRTAP19-6 MIR512-1 P2RX2
GTPBP3 ZNF83 TAS1R2 NKX6-1 KIR3DL2 LMNA POU3F4 POLE4 FANK1 SNORD36A GJB2 MIR518A2 KCNV2 PAPOLB MS4A13 LOC100499194 UBE2QL1 CDC50B GPR87 IZUMO2 SNX32 ZBTB43 AGGF1 SAE1 ADAMTSL3
LOC100128164 RUSC2 MSL3B OR2T1 ZNF732 HNF4G CAMSAP1 NDUFA6 ZNF124 H3C1 TUG1 NIBAN3 ARPC4-TTLL3 MTRNR2L5 MIR4719 MIR299 SLC35F4 PROZ COA7 BCL10 MIR376A1 GPX1 ARFGAP3 TEKT4P2 CDRT4
ST8SIA6 KLHL35 ATF4 LOC286083 BPIFA2 OR7G2 ZNF137P ADAMTS12 LOC100131496 XPNPEP3 MICU2 SNORD83B MIR4317 TAS1R3 CALR ACYP2 NOS3 LRG1 MIR300 OR2W3 TSPYL5 MLNR DUS3L KRTAP20-2 MIR487A
MIR3920 SNORD116-27 CFAP74 ATP8B1 CDC27 MIR1247 TNK1 USP44 PIGR ZSCAN12P1 FMR1NB CD24 CENPBD1P DDX11L1 CSTL1 DCAF17 OR8U1 SNORA10 ADGRE1 GABRA3 ATP5F1EP2 ZNF717 GCLM MIR1469 NME8
TMEM185B ZNF833P OR1L8 AMN1 PHF20 PROM2 DDI1 PRDM13 MIR602 MIR512-2 SPRY3 SRY KRTAP13-4 DEFA6 ACTB LOC100506730 ZNF230 OR6W1P OR10H4 LINC00460 SNX33 P2RY8 CCT8L2 MIR3689E OR9G9
P2RX6 RSPRY1 MIR4697 PSG7 USE1 OR3A4P OR2M7 MYL12A RBPJ MAGEB6 SNORD114-22 C19orf38 GTF2A2 KRTAP21-2 ZNF676 DYNLT1 SYT13 OSMR C10orf88 FEM1C KRTAP11-1 ADARB2-AS1 ZNF347 H2AC2P SNX8
ATP12A MYADML OR2T4 SNORA70G LINC02903 MIR3689A VAPB CRISP2 ZNF542P PRLHR ANKRD54 NLRP8 OR1F1 PI4KA PSG6 MIR100HG MIR411 PAXX CDIP1 LUC7L2 SUN5 RBMXL1 OTX1 MIR4685 DDX11L9
SSTR1 KRTAP19-7 FRG2C MIR376C EEF2 SHISAL2A EIF2AK4 TTLL2 RBM15B MYLK-AS1 MANBAL TNFSF14 SIX6 MIR4639 DIS3L2 MIR4770 DSCAM-AS1 HPVC1 ACY3 MIR3689D2 LOC642236 OR2F2 ENO1-AS1 MIR21 CD300A
SEPHS2 PPP1R15A NPNT GOLGA5 MOV10L1 ACOT12 GABRG2 TADA3 DLX4 HSPA2 AATF NPM1 EVX2 TM4SF4 ZNF586 MIR658 TMEM44 PAPLN LOC100507651 KRT34 NAXD EMID1 TASOR DBX1 PCDHB3
OR1M1 OR2G6 SUN1 MAST1 STARD10 TMPRSS12 ZNF461 PSG10P MIR548AI ESPNP SNORA81 MIR3129 DSCAM FAM120A RPLP1 TDRD10 TRAK1 MIR1207 COXFA4 LYPLAL1 TAF7 KRTAP20-4 OR2T11 NRBP2 PHETA2
KCNG2 MYF6 OR14I1 LINC02872 OR4Q3 ZNF74 LOC100132215 MIR545 ZBED6 ZNF471 ZNF133 GABRA6 SNX16 DUSP10 GNL3L MIR1248 CHEK2P2 SNORD115-1 CARMN OR9G1 DCK MIR4422 EARS2 GPR101 PTGS1
SNHG9 FAM227B POTEH

Gene list: H3K9me3_fibroblast of lung_hg19_1
